GO term: guanosine catabolic process
Species: Drosophila melanogaster
Database: Gene Ontology annotations
Description: The chemical reactions and pathways resulting in the breakdown of guanine, guanine riboside, a nucleoside with a wide species distribution.
Identifier: GO:0046115
Synonyms: guanosine breakdown; guanosine catabolism; guanosine degradation
Parent terms: is a guanosine metabolic process; is a guanosine-containing compound catabolic process
Aspect: biological process
Evidence codes: IBA biological aspect of ancestor

Genes annotated directly (2):
- CG18128 (uncharacterized protein): involved in, IBA
- CG16758 (uncharacterized protein): involved in, IBA
